Organism: Homo sapiens
Source: miEAA, NPInter mature

microRNAs (6):
hsa-miR-129-5p, hsa-miR-214-5p, hsa-miR-300, hsa-miR-329-3p, hsa-miR-381-3p, hsa-miR-539-3p

microRNA set: NONHSAG035199
